# BI-9627

Organism: Homo sapiens
Source: Probes & Drugs

Targets (5):
- SLC9A2 (solute carrier family 9 member A2): biochemical pActivity 6.64
- SLC6A3 (solute carrier family 6 member 3): biochemical pActivity 5.82
- HTR2A (5-hydroxytryptamine receptor 2A): biochemical pActivity 5.0
- SLC9A1 (solute carrier family 9 member A1): antagonist; biochemical pActivity 8.22; cellular pActivity 7.51
- ADRA1D (adrenoceptor alpha 1D): biochemical pActivity 5.0
